Organism: Canis lupus familiaris
Source: Gene Ontology annotations
Aspect: molecular function
Evidence codes: IBA biological aspect of ancestor; IEA electronic annotation

Genes annotated directly (2):
- CCL5: enables, IEA; IBA
- CCL25: enables, IEA; IBA

Genes annotated directly: enables, IEA (7):
CCL14 CCL21 CCL13 CX3CL1 CCL16 CCL1 CCRL2

Genes annotated directly: enables, IBA; IEA (11):
CCL26 CCL19 CCL4 CCL24 CCL22 LOC480601 CCL2 CCL7 CCL3 CCL23 CCL8

Further genes annotated to more specific terms (15):
- A0A8I3S210
- A0A8I3S2K6
- CBD103 (beta-defensin 103)
- CCR2
- CNIH4
- CXCL13
- DEFB1 (defensin beta 1)
- DEFB109B (defensin beta 109B)
- DEFB110 (defensin beta 110)
- DEFB114 (defensin beta 114)
- DEFB4A (defensin, beta 4A)
- LOC119879418 (beta-defensin 107A-like)
- MSMP (microseminoprotein, prostate associated)
- NARS1 (asparaginyl-tRNA synthetase 1)
- NES (nestin)

GO term: CCR chemokine receptor binding
Binding to a CCR chemokine receptor.
Identifier: GO:0048020
Synonyms: beta chemokine receptor binding
Parent terms: is a chemokine receptor binding
Child terms with annotated genes: CCR2 chemokine receptor binding (2); CCR3 chemokine receptor binding (2); CCR5 chemokine receptor binding (2); CCR6 chemokine receptor binding (9); CCR10 chemokine receptor binding (2)
